# forelimb digit cartilage condensation

Organism: Mus musculus
Source: Alliance of Genome Resources curated wild-type expression
Aspect: anatomical structure

Genes expressed here (8):
- Bcl2 (B cell leukemia/lymphoma 2): (TS22, immunohistochemistry) PMID:8030757
- Cdon (cell adhesion associated, oncogene regulated): (TS22, knock-in reporter) PMID:36265686
- Col10a1 (collagen, type X, alpha 1): (TS22, RNA in situ) PMID:10072783
- Cyp26b1 (cytochrome P450, family 26, subfamily b, polypeptide 1): (TS22, RNA in situ) PMID:25861444
- Ihh (Indian hedgehog): (TS22, RNA in situ) PMID:10072783
- Runx2 (runt related transcription factor 2): (TS22, knock-in reporter) PMID:10072783
- Sostdc1 (sclerostin domain containing 1): (TS22, knock-in reporter) PMID:23994639
- Sox9 (SRY (sex determining region Y)-box 9): (TS22, immunohistochemistry) PMID:16382150; (TS22, RNA in situ) PMID:16382150

Further genes annotated to more specific terms (30):
- Axin2 (axin 2)
- Bmp4 (bone morphogenetic protein 4)
- Bmpr1b (bone morphogenetic protein receptor, type 1B)
- Col2a1 (collagen, type II, alpha 1)
- Cytl1 (cytokine-like 1)
- Dach1 (dachshund family transcription factor 1)
- Dvl2 (dishevelled segment polarity protein 2)
- Enpp2 (ectonucleotide pyrophosphatase/phosphodiesterase 2)
- Fgfr1 (fibroblast growth factor receptor 1)
- Fgfr2 (fibroblast growth factor receptor 2)
- Gdf5 (growth differentiation factor 5)
- Gli1 (GLI-Kruppel family member GLI1)
- Gli2 (GLI-Kruppel family member GLI2)
- Hoxa13 (homeobox A13)
- Hoxd11 (homeobox D11)
- Hoxd12 (homeobox D12)
- Hoxd13 (homeobox D13)
- Igf2 (insulin-like growth factor 2)
- Irx1 (Iroquois homeobox 1)
- Mir140 (microRNA 140)
- Myb (Myb proto-oncogene, transcription factor)
- Nog (noggin)
- Ofcc1 (orofacial cleft 1 candidate 1)
- Pcna (proliferating cell nuclear antigen)
- Prickle1 (prickle planar cell polarity protein 1)
- Rspo3 (R-spondin 3)
- Six1 (sine oculis-related homeobox 1)
- Trps1 (transcriptional repressor GATA binding 1)
- Wnt5a (WNT family member 5A)
- Wnt5b (WNT family member 5B)

Identifier: EMAPA:32640
Parent terms: is a hand cartilage condensation; part of forelimb digit mesenchyme
Child terms with annotated genes: forelimb phalanx cartilage condensation (20); metacarpus cartilage condensation (15)
